Organism: Homo sapiens
Source: DisGeNET, all sources
Class: Finding

Score 0.1 to 0.3 (15):
ELN, BPTF, GABRA1, GABRB3, GABRG2, KCNC3, MAPT, PRKAR1B, PSMD12, SLC2A1, JRK, CACNA1H, POMT1, MLXIPL, DARS2

Disease: Impaired visuospatial constructive cognition
UMLS: C4023701
